imp
Homo sapiens, Harmonizome dataset GeneRIF Biological Term Annotations

Protease complex of the mitochondrial inner membrane, consisting of at least two subunits, involved in processing of both nuclear- and mitochondrially-encoded proteins targeted to the intermembrane space. (Gene Ontology, GO_0042720)

Set type: biological term
Association: gene-biological term associations from literature-supported statements describing functions of genes
Measurement: association by literature curation

Genes (9):
- KPNB1 (karyopherin subunit beta 1)
- SSPN (sarcospan)
- MAPK3 (mitogen-activated protein kinase 3)
- MAPK1 (mitogen-activated protein kinase 1)
- GMPR2 (guanosine monophosphate reductase 2)
- IMPDH1 (inosine monophosphate dehydrogenase 1)
- RHO (rhodopsin)
- IGF2BP2 (insulin like growth factor 2 mRNA binding protein 2)
- BRAP (BRCA1 associated protein)
